Craspedocephalus puniceus: curated Gene Ontology annotations
Source: UniProt-GOA
Evidence codes: EXP inferred from experiment

extracellular region (cellular component, GO:0005576)
- Q2YHJ8 (Basic phospholipase A2 homolog Tpu-K49b): located in, EXP PMID:15955061
- Q2YHJ9 (Basic phospholipase A2 homolog Tpu-K49a): located in, EXP PMID:15955061
